Gene list: nucleoplasmic
Species: Homo sapiens
Database: Harmonizome dataset GeneRIF Biological Term Annotations
Set type: biological term
Association: gene-biological term associations from literature-supported statements describing functions of genes
Measurement: association by literature curation

Genes (20):
ANKS1B ATXN1 CDKN2A COIL DHX9 EMD GNL3 ITPR1 LMNA LMNB1 MDM2 PCNA PQBP1 RAN STX1B TARDBP TERC TMEM201 TP53 XPO1
